microRNA set: Kaposi sarcoma
Species: Homo sapiens
Database: miEAA, MNDR precursor

microRNAs (527):
hsa-mir-133a-2, hsa-mir-323b, hsa-mir-1286, hsa-mir-139, hsa-mir-320d-1, hsa-mir-514a-3, hsa-mir-525, hsa-mir-671, hsa-mir-124-3, hsa-mir-206, hsa-mir-302e, hsa-mir-622, hsa-mir-147b, hsa-mir-629, hsa-mir-190a, hsa-mir-10b, hsa-mir-941-1, hsa-mir-1290, hsa-mir-1297, hsa-mir-96, hsa-mir-422a, hsa-mir-575, hsa-let-7c, hsa-mir-1273c, hsa-mir-509-2,
hsa-mir-491, hsa-mir-1183, hsa-mir-143, hsa-mir-3179-2, hsa-mir-34a, hsa-mir-423, hsa-mir-30e, hsa-mir-526a-2, hsa-mir-574, hsa-mir-99b, hsa-mir-378i, hsa-mir-3130-1, hsa-mir-522, hsa-mir-24-2, hsa-mir-550a-1, hsa-mir-217, hsa-mir-153-1, hsa-mir-1301, hsa-mir-657, hsa-mir-512-1, hsa-mir-383, hsa-mir-449b, hsa-mir-873, hsa-mir-212, hsa-mir-519a-2,
hsa-mir-584, hsa-mir-296, hsa-mir-181b-2, hsa-mir-516b-2, hsa-mir-331, hsa-mir-15b, hsa-mir-513a-2, hsa-mir-194-1, hsa-mir-1234, hsa-mir-450a-2, hsa-mir-103a-2, hsa-mir-130a, hsa-mir-1179, hsa-mir-548d-2, hsa-mir-378d-2, hsa-mir-1229, hsa-mir-488, hsa-mir-557, hsa-mir-19a, hsa-mir-146b, hsa-mir-216b, hsa-mir-188, hsa-mir-500b, hsa-mir-135b, hsa-mir-378f,
hsa-mir-301a, hsa-mir-155, hsa-mir-527, hsa-mir-9-1, hsa-mir-376c, hsa-mir-513c, hsa-mir-489, hsa-mir-196a-2, hsa-mir-550b-1, hsa-mir-7-3, hsa-mir-328, hsa-mir-381, hsa-mir-107, hsa-mir-1296, hsa-mir-325, hsa-mir-766, hsa-mir-425, hsa-mir-495, hsa-let-7a-3, hsa-mir-591, hsa-mir-300, hsa-mir-637, hsa-mir-523, hsa-mir-320b-2, hsa-mir-567,
hsa-mir-378c, hsa-mir-184, hsa-mir-378d-1, hsa-mir-2355, hsa-mir-485, hsa-mir-3151, hsa-mir-885, hsa-mir-339, hsa-mir-1915, hsa-mir-521-2, hsa-mir-210, hsa-mir-526a-1, hsa-mir-449c, hsa-mir-550a-3, hsa-mir-659, hsa-mir-628, hsa-mir-302d, hsa-mir-106a, hsa-mir-500a, hsa-mir-569, hsa-mir-1-2, hsa-mir-15a, hsa-mir-520b, hsa-mir-152, hsa-mir-519a-1,
hsa-mir-218-2, hsa-let-7a-2, hsa-mir-374b, hsa-mir-23b, hsa-mir-1302-2, hsa-mir-874, hsa-mir-365a, hsa-mir-183, hsa-mir-326, hsa-mir-376a-1, hsa-mir-214, hsa-mir-516b-1, hsa-mir-633, hsa-mir-320a, hsa-mir-4257, hsa-mir-208b, hsa-mir-19b-2, hsa-mir-3130-2, hsa-mir-30a, hsa-mir-132, hsa-mir-365b, hsa-mir-711, hsa-mir-520g, hsa-mir-518a-2, hsa-mir-487a,
hsa-mir-147a, hsa-mir-521-1, hsa-mir-378e, hsa-mir-302b, hsa-mir-26a-2, hsa-mir-329-1, hsa-mir-153-2, hsa-mir-136, hsa-mir-1249, hsa-mir-450a-1, hsa-mir-29a, hsa-mir-708, hsa-mir-1266, hsa-mir-596, hsa-mir-1299, hsa-mir-561, hsa-mir-605, hsa-mir-92b, hsa-mir-1245a, hsa-mir-650, hsa-mir-186, hsa-mir-544a, hsa-mir-452, hsa-mir-498, hsa-mir-324,
hsa-mir-129-2, hsa-mir-655, hsa-mir-127, hsa-mir-7-1, hsa-mir-21, hsa-mir-181a-2, hsa-mir-337, hsa-mir-194-2, hsa-mir-454, hsa-mir-3940, hsa-mir-595, hsa-mir-145, hsa-mir-642b, hsa-mir-484, hsa-mir-1245b, hsa-mir-760, hsa-mir-499a, hsa-let-7g, hsa-mir-17, hsa-mir-378g, hsa-mir-299, hsa-mir-130b, hsa-mir-493, hsa-mir-508, hsa-mir-378h,
hsa-mir-135a-1, hsa-mir-372, hsa-mir-520a, hsa-mir-330, hsa-mir-376a-2, hsa-mir-1227, hsa-mir-1256, hsa-mir-410, hsa-mir-124-1, hsa-mir-432, hsa-mir-320c-1, hsa-mir-128-2, hsa-mir-320d-2, hsa-mir-621, hsa-mir-105-2, hsa-mir-675, hsa-mir-93, hsa-mir-550b-2, hsa-mir-2110, hsa-mir-329-2, hsa-mir-572, hsa-mir-502, hsa-mir-922, hsa-mir-492, hsa-mir-642a,
hsa-mir-648, hsa-mir-501, hsa-mir-517c, hsa-mir-297, hsa-mir-552, hsa-mir-514a-2, hsa-mir-133b, hsa-mir-370, hsa-mir-767, hsa-mir-941-3, hsa-mir-608, hsa-mir-363, hsa-mir-592, hsa-mir-1275, hsa-mir-361, hsa-mir-122, hsa-mir-548a-2, hsa-mir-2861, hsa-let-7d, hsa-mir-338, hsa-mir-342, hsa-mir-512-2, hsa-mir-202, hsa-mir-301b, hsa-mir-933,
hsa-mir-718, hsa-mir-520h, hsa-mir-134, hsa-mir-16-1, hsa-mir-520d, hsa-mir-148a, hsa-mir-378b, hsa-mir-10a, hsa-mir-193b, hsa-mir-1271, hsa-mir-614, hsa-mir-583, hsa-mir-125a, hsa-mir-129-1, hsa-mir-516a-2, hsa-mir-1305, hsa-mir-603, hsa-mir-148b, hsa-mir-658, hsa-let-7a-1, hsa-mir-99a, hsa-mir-29b-2, hsa-mir-938, hsa-mir-663a, hsa-mir-195,
hsa-mir-450b, hsa-mir-128-1, hsa-mir-362, hsa-mir-33b, hsa-mir-154, hsa-mir-151b, hsa-mir-27a, hsa-mir-494, hsa-mir-224, hsa-mir-379, hsa-mir-520e, hsa-mir-197, hsa-mir-548a-1, hsa-mir-624, hsa-mir-519d, hsa-let-7e, hsa-mir-509-3, hsa-mir-95, hsa-mir-1285-2, hsa-mir-205, hsa-mir-18a, hsa-mir-92a-2, hsa-mir-199a-1, hsa-mir-105-1, hsa-mir-519e,
hsa-mir-652, hsa-mir-32, hsa-mir-377, hsa-mir-211, hsa-mir-19b-1, hsa-mir-320e, hsa-mir-199a-2, hsa-mir-490, hsa-mir-599, hsa-mir-510, hsa-mir-181a-1, hsa-mir-30c-1, hsa-mir-519c, hsa-mir-26a-1, hsa-mir-3148, hsa-mir-1302-3, hsa-mir-409, hsa-mir-34c, hsa-mir-513a-1, hsa-mir-22, hsa-let-7i, hsa-mir-507, hsa-mir-518c, hsa-mir-548d-1, hsa-mir-103b-2,
hsa-mir-661, hsa-mir-451b, hsa-mir-499b, hsa-mir-382, hsa-mir-142, hsa-mir-23a, hsa-mir-602, hsa-mir-1909, hsa-mir-625, hsa-mir-302c, hsa-mir-29b-1, hsa-mir-3163, hsa-mir-103b-1, hsa-mir-548c, hsa-mir-1285-1, hsa-mir-942, hsa-mir-34b, hsa-mir-518e, hsa-mir-601, hsa-mir-101-2, hsa-mir-451a, hsa-let-7f-1, hsa-mir-1231, hsa-mir-636, hsa-mir-421,
hsa-mir-7-2, hsa-mir-638, hsa-let-7b, hsa-mir-524, hsa-mir-190b, hsa-mir-520f, hsa-mir-193a, hsa-mir-30b, hsa-mir-3186, hsa-mir-1302-4, hsa-mir-433, hsa-mir-520c, hsa-mir-199b, hsa-mir-550a-2, hsa-mir-3196, hsa-mir-515-1, hsa-mir-1827, hsa-mir-215, hsa-mir-150, hsa-mir-373, hsa-mir-124-2, hsa-mir-138-2, hsa-mir-302a, hsa-mir-513b, hsa-mir-448,
hsa-mir-222, hsa-mir-30c-2, hsa-mir-941-4, hsa-mir-204, hsa-mir-411, hsa-mir-138-1, hsa-mir-27b, hsa-mir-185, hsa-mir-346, hsa-mir-125b-2, hsa-mir-103a-1, hsa-mir-182, hsa-mir-3179-3, hsa-mir-181b-1, hsa-mir-506, hsa-mir-532, hsa-mir-192, hsa-mir-141, hsa-mir-340, hsa-mir-1469, hsa-mir-302f, hsa-mir-548a-3, hsa-mir-125b-1, hsa-mir-1246, hsa-mir-564,
hsa-mir-1302-6, hsa-mir-758, hsa-mir-424, hsa-mir-100, hsa-mir-126, hsa-mir-320b-1, hsa-mir-1302-1, hsa-mir-376b, hsa-mir-1471, hsa-mir-1224, hsa-mir-146a, hsa-mir-660, hsa-mir-590, hsa-mir-505, hsa-mir-1207, hsa-mir-1-1, hsa-mir-668, hsa-mir-497, hsa-mir-335, hsa-mir-106b, hsa-mir-33a, hsa-mir-504, hsa-mir-1303, hsa-mir-455, hsa-mir-542,
hsa-mir-663b, hsa-mir-374a, hsa-mir-647, hsa-mir-509-1, hsa-mir-577, hsa-mir-133a-1, hsa-mir-216a, hsa-mir-101-1, hsa-mir-1233-1, hsa-mir-29c, hsa-mir-369, hsa-mir-544b, hsa-mir-518b, hsa-mir-323a, hsa-mir-24-1, hsa-mir-25, hsa-mir-31, hsa-mir-517a, hsa-mir-640, hsa-mir-515-2, hsa-mir-612, hsa-mir-487b, hsa-mir-1258, hsa-mir-200a, hsa-mir-9-2,
hsa-mir-198, hsa-mir-1181, hsa-mir-610, hsa-let-7f-2, hsa-mir-20a, hsa-mir-518a-1, hsa-mir-345, hsa-mir-378a, hsa-mir-200b, hsa-mir-744, hsa-mir-187, hsa-mir-92a-1, hsa-mir-181c, hsa-mir-570, hsa-mir-196b, hsa-mir-181d, hsa-mir-384, hsa-mir-615, hsa-mir-1202, hsa-mir-140, hsa-mir-571, hsa-mir-26b, hsa-mir-221, hsa-mir-516a-1, hsa-mir-765,
hsa-mir-944, hsa-mir-135a-2, hsa-mir-503, hsa-mir-1302-8, hsa-mir-429, hsa-mir-449a, hsa-mir-149, hsa-mir-1260a, hsa-mir-548b, hsa-mir-200c, hsa-mir-16-2, hsa-mir-646, hsa-mir-617, hsa-mir-4306, hsa-mir-483, hsa-mir-298, hsa-mir-518f, hsa-mir-144, hsa-mir-218-1, hsa-mir-320c-2, hsa-mir-630, hsa-mir-593, hsa-mir-30d, hsa-mir-1228, hsa-mir-191,
hsa-mir-151a, hsa-mir-1323, hsa-mir-1302-5, hsa-mir-196a-1, hsa-mir-371a, hsa-mir-519b, hsa-mir-616, hsa-mir-20b, hsa-mir-98, hsa-mir-1322, hsa-mir-1233-2, hsa-mir-28, hsa-mir-431, hsa-mir-632, hsa-mir-1293, hsa-mir-223, hsa-mir-18b, hsa-mir-208a, hsa-mir-3179-1, hsa-mir-526b, hsa-mir-367, hsa-mir-514a-1, hsa-mir-598, hsa-mir-9-3, hsa-mir-1302-7,
hsa-mir-551a, hsa-mir-539
